Organism: Homo sapiens
Source: Harmonizome dataset Pathway Commons Protein-Protein Interactions
Set type: interacting protein
Association: protein-protein associations from low-throughput or high-throughput protein-protein interaction data
Measurement: association by data aggregation

Genes (146):
- CDK2AP1 (cyclin dependent kinase 2 associated protein 1)
- TBL1XR1 (TBL1X/Y related 1)
- MTA2 (metastasis associated 1 family member 2)
- DNAJA1 (DnaJ heat shock protein family (Hsp40) member A1)
- NARS1 (asparaginyl-tRNA synthetase 1)
- VIM (vimentin)
- CSNK2A1 (casein kinase 2 alpha 1)
- H2BC7 (H2B clustered histone 7)
- MBD2 (methyl-CpG binding domain protein 2)
- TRERF1 (transcriptional regulating factor 1)
- GATAD2B (GATA zinc finger domain containing 2B)
- RCOR2 (REST corepressor 2)
- DNTTIP1 (deoxynucleotidyltransferase terminal interacting protein 1)
- H2AC19 (H2A clustered histone 19)
- RCOR3 (REST corepressor 3)
- RBBP7 (RB binding protein 7, chromatin remodeling factor)
- H2BC9 (H2B clustered histone 9)
- MBD3 (methyl-CpG binding domain protein 3)
- GATAD1 (GATA zinc finger domain containing 1)
- BRMS1L (BRMS1 like transcriptional repressor)
- H3C15 (H3 clustered histone 15)
- KPNA4 (karyopherin subunit alpha 4)
- H2BC14 (H2B clustered histone 14)
- KIF4A (kinesin family member 4A)
- H2AC13 (H2A clustered histone 13)
- SUMO2 (small ubiquitin like modifier 2)
- TNRC18 (trinucleotide repeat containing 18)
- RB1 (RB transcriptional corepressor 1)
- MTA3 (metastasis associated 1 family member 3)
- IDH2 (isocitrate dehydrogenase (NADP(+)) 2)
- SAP30L (SAP30 like)
- EHMT2 (euchromatic histone lysine methyltransferase 2)
- H2BC17 (H2B clustered histone 17)
- WIZ (WIZ zinc finger)
- ING1 (inhibitor of growth family member 1)
- IKZF1 (IKAROS family zinc finger 1)
- SAP30 (Sin3A associated protein 30)
- ZMYND8 (zinc finger MYND-type containing 8)
- H2BC1 (H2B clustered histone 1)
- BCL11B (BCL11 transcription factor B)
- HDIP1 (HDAC and MIER1 interacting protein 1)
- H2BC13 (H2B clustered histone 13)
- ADH5 (alcohol dehydrogenase 5 (class III), chi polypeptide)
- UBC (ubiquitin C)
- POLR3H (RNA polymerase III subunit H)
- H2BC15 (H2B clustered histone 15)
- MIER2 (MIER family member 2)
- SIN3A (SIN3 transcription regulator family member A)
- H2BC5 (H2B clustered histone 5)
- SRRM2 (serine/arginine repetitive matrix 2)
- CSNK2B (casein kinase 2 beta)
- ADNP (activity dependent neuroprotector homeobox)
- PHF12 (PHD finger protein 12)
- ZNF827 (zinc finger protein 827)
- H2AC21 (H2A clustered histone 21)
- H2AC7 (H2A clustered histone 7)
- ZNF516 (zinc finger protein 516)
- GTF2I (general transcription factor IIi)
- BRMS1 (BRMS1 transcriptional repressor and anoikis regulator)
- ARID4A (AT-rich interaction domain 4A)
- BEND3 (BEN domain containing 3)
- ZNF217 (zinc finger protein 217)
- H2AC4 (H2A clustered histone 4)
- H2BC26 (H2B clustered histone 26)
- CHD4 (chromodomain helicase DNA binding protein 4)
- IPO5 (importin 5)
- ARID5B (AT-rich interaction domain 5B)
- BBX (BBX high mobility group box domain containing)
- ZNF687 (zinc finger protein 687)
- HDAC1 (histone deacetylase 1)
- NKX3-1 (NK3 homeobox 1)
- SUDS3 (SIN3A corepressor complex component SDS3)
- H2AC12 (H2A clustered histone 12)
- GATAD2A (GATA zinc finger domain containing 2A)
- ZNF512B (zinc finger protein 512B)
- H2BC11 (H2B clustered histone 11)
- MIER1 (MIER1 transcriptional regulator)
- SINHCAF (SIN3-HDAC complex associated factor)
- ING2 (inhibitor of growth family member 2)
- TACC2 (transforming acidic coiled-coil containing protein 2)
- ARID4B (AT-rich interaction domain 4B)
- IKZF2 (IKAROS family zinc finger 2)
- CCDC85B (coiled-coil domain containing 85B)
- SIN3B (SIN3 transcription regulator family member B)
- EHMT1 (euchromatic histone lysine methyltransferase 1)
- CDYL (chromodomain Y like)
- H2AC1 (H2A clustered histone 1)
- H2AC25 (H2A clustered histone 25)
- HNRNPL (heterogeneous nuclear ribonucleoprotein L)
- H2BC21 (H2B clustered histone 21)
- H4C6 (H4 clustered histone 6)
- KPNA6 (karyopherin subunit alpha 6)
- ACTL6A (actin like 6A)
- SF3A2 (splicing factor 3a subunit 2)
- CTBP1 (C-terminal binding protein 1)
- ZNF609 (zinc finger protein 609)
- PFDN5 (prefoldin subunit 5)
- VBP1 (VHL binding protein 1)
- H2AC14 (H2A clustered histone 14)
- PFDN6 (prefoldin subunit 6)
- H2AC6 (H2A clustered histone 6)
- RAD51 (RAD51 recombinase)
- MTA1 (metastasis associated 1)
- RCOR1 (REST corepressor 1)
- BRCA2 (BRCA2 DNA repair associated)
- H2BC3 (H2B clustered histone 3)
- KPNA3 (karyopherin subunit alpha 3)
- SAP130 (Sin3A associated protein 130)
- RREB1 (ras responsive element binding protein 1)
- RERE (arginine-glutamic acid dipeptide repeats)
- WDR5 (WD repeat domain 5)
- PFDN2 (prefoldin subunit 2)
- TXNDC5 (thioredoxin domain containing 5)
- ZMYM3 (zinc finger MYM-type containing 3)
- CDK2AP2 (cyclin dependent kinase 2 associated protein 2)
- HDAC2 (histone deacetylase 2)
- APP (amyloid beta precursor protein)
- ACADM (acyl-CoA dehydrogenase medium chain)
- PHF21A (PHD finger protein 21A)
- APPL1 (adaptor protein, phosphotyrosine interacting with PH domain and leucine zipper 1)
- BCL11A (BCL11 transcription factor A)
- ZMYM2 (zinc finger MYM-type containing 2)
- H2BC18 (H2B clustered histone 18)
- HMG20A (high mobility group 20A)
- H2AC20 (H2A clustered histone 20)
- ZBTB2 (zinc finger and BTB domain containing 2)
- H3C2 (H3 clustered histone 2)
- TRAF1 (TNF receptor associated factor 1)
- ZNF521 (zinc finger protein 521)
- KDM1A (lysine demethylase 1A)
- ZNF592 (zinc finger protein 592)
- TRMT61A (tRNA methyltransferase 61A)
- USP15 (ubiquitin specific peptidase 15)
- MIER3 (MIER family member 3)
- EMSY (EMSY transcriptional repressor, BRCA2 interacting)
- CHD3 (chromodomain helicase DNA binding protein 3)
- MIDEAS (mitotic deacetylase associated SANT domain protein)
- H2BC12 (H2B clustered histone 12)
- HTR4 (5-hydroxytryptamine receptor 4)
- KPNA1 (karyopherin subunit alpha 1)
- KDM5A (lysine demethylase 5A)
- PWWP2A (PWWP domain containing 2A)
- GSE1 (Gse1 coiled-coil protein)
- RBBP4 (RB binding protein 4, chromatin remodeling factor)
- SNRNP70 (small nuclear ribonucleoprotein U1 subunit 70)
- ESD (esterase D)

Gene list: HMG20B
high mobility group 20B.  (NCBI Entrez Gene Database, 10362)
Link: http://www.ncbi.nlm.nih.gov/gene/10362
